Organism: Mus musculus
Source: TFLink, small-scale evidence

Targets (6):
- Cd5l (CD5 antigen-like): chromatin immunoprecipitation assay, inferred by curator [GTRD, TRRUST]; PMID 16127159, 29087512, 27924024
- Hoxa3 (homeobox A3): inferred by curator [TRRUST]; PMID 9895323, 29087512
- Mmp12 (matrix metallopeptidase 12): inferred by curator [TRRUST]; PMID 16127159, 29087512
- Nfe2l1 (nuclear factor, erythroid derived 2,-like 1): chromatin immunoprecipitation assay, inferred by curator [GTRD, TRRUST]; PMID 29087512, 27924024, 11025215
- Nrf1 (nuclear respiratory factor 1): inferred by curator [TRRUST]; PMID 29087512, 11025215
- Pth (parathyroid hormone): inferred by curator [TRRUST]; PMID 21713993, 29087512

Transcription factor: Mafb (MAF bZIP transcription factor B)
